GO term: positive regulation of protein transport
Species: Drosophila melanogaster
Database: Gene Ontology annotations
Description: Any process that activates or increases the frequency, rate or extent of the directed movement of a protein into, out of or within a cell, or between cells, by means of some agent such as a transporter or pore.
Identifier: GO:0051222
Synonyms: up regulation of protein transport; up-regulation of protein transport; upregulation of protein transport
Parent terms: is a positive regulation of transport; is a regulation of protein transport; is a positive regulation of protein localization; is a positive regulation of establishment of protein localization
Regulates: positively regulates protein transport
Child terms with annotated genes: positive regulation of Golgi to plasma membrane protein transport (3); positive regulation of protein secretion (19); positive regulation of intracellular protein transport (8); positive regulation of retrograde protein transport, ER to cytosol (1); positive regulation of ubiquitin-dependent endocytosis (1)
Aspect: biological process
Evidence codes: IEA electronic annotation

Genes annotated directly (1):
- unc-104 (uncoordinated-104): involved in, IEA

Further genes annotated to more specific terms (31):
- Ttd14 (TRPL translocation defect 14)
- Abl (Abl tyrosine kinase)
- Rab1 (Rab1)
- S (Star)
- wls (wntless)
- Akh (Adipokinetic hormone)
- Klp61F (Kinesin-like protein at 61F)
- Hip14 (Huntingtin-interacting protein 14)
- CG13409 (uncharacterized protein)
- rempA (reduced mechanoreceptor potential A)
- ru (roughoid)
- Rab11 (Rab11)
- Edem1 (ER degradation enhancer, mannosidase alpha-like 1)
- p53 (p53)
- Vps35 (Vacuolar protein sorting 35)
- Rab23 (Rab23)
- Hrs (Hepatocyte growth factor regulated tyrosine kinase substrate)
- teq (Tequila)
- sona (sol narae)
- Mgtor (Megator)
- mop (myopic)
- RanBPM (Ran-binding protein M)
- tsr (twinstar)
- AdipoR (Adiponectin receptor)
- Crag (Calmodulin-binding protein related to a Rab3 GDP/GTP exchange protein)
- sdt (stardust)
- CG32069 (uncharacterized protein)
- Nup154 (Nucleoporin 154kD)
- dor (deep orange)
- Klp64D (Kinesin-like protein at 64D)
- JhI-21 (Juvenile hormone Inducible-21)
